FG syndrome
Homo sapiens, Enrichr library DisGeNET

Set type: genes associated with a disease
Resource: https://www.disgenet.org

Genes (10):
- IGAN1 (IgA nephropathy)
- AGO2 (argonaute RISC catalytic component 2)
- CASK (calcium/calmodulin dependent serine protein kinase)
- FGS3 (FG syndrome 3)
- MED12 (mediator complex subunit 12)
- HPD (4-hydroxyphenylpyruvate dioxygenase)
- VSX1 (visual system homeobox 1)
- FLNA (filamin A)
- CCN6 (cellular communication network factor 6)
- RCOR1 (REST corepressor 1)
